# negative regulation of blood vessel endothelial cell differentiation

Organism: Canis lupus familiaris
Source: Gene Ontology annotations
Aspect: biological process
Evidence codes: IEA electronic annotation

Any process that stops, prevents, or reduces the frequency, rate or extent of blood vessel endothelial cell differentiation.

Genes annotated directly (1):
- FOXJ2 (forkhead box J2): involved in, IEA

Identifier: GO:0110059
Parent terms: is a negative regulation of endothelial cell differentiation; is a regulation of blood vessel endothelial cell differentiation
Regulates: negatively regulates blood vessel endothelial cell differentiation
